GO term: ligase activity, forming phosphoric ester bonds
Species: Drosophila melanogaster
Database: Gene Ontology annotations
Description: Catalysis of the joining of two molecules, or two groups within a single molecule, via a phosphoric ester bond, with the concomitant hydrolysis of the diphosphate bond in ATP or a similar triphosphate.
Identifier: GO:0016886
Parent terms: is a ligase activity
Child terms with annotated genes: DNA ligase activity (3); RNA-3'-phosphate cyclase activity (1); RNA ligase activity (1)
Aspect: molecular function
Evidence codes: IEA electronic annotation

Genes annotated directly (1):
- RtcB (RtcB RNA ligase): enables, IEA

Further genes annotated to more specific terms (4):
- DNAlig3 (DNA ligase 3)
- DNAlig4 (DNA ligase 4)
- Rtca (RNA 3'-terminal phosphate cyclase)
- DNAlig1 (DNA ligase 1)
